inositol oxygenase activity
Gallus gallus, Gene Ontology annotations

Catalysis of the reaction: myo-inositol + O2 = D-glucuronate + H2O + H+.

Identifier: GO:0050113
Synonyms: myo-inositol oxygenase activity
Parent terms: is a monooxygenase activity; is a oxidoreductase activity, acting on single donors with incorporation of molecular oxygen
Aspect: molecular function
Evidence codes: IBA biological aspect of ancestor; IEA electronic annotation

Genes annotated directly (1):
- MIOX (myo-inositol oxygenase): enables, IEA; IBA
